Organism: Danio rerio
Source: FishEnrichr library GO Biological Process 2018
Set type: genes annotated to a Gene Ontology biological process

Genes (28):
- dub (duboraya)
- frzb (frizzled related protein)
- fzd10 (frizzled class receptor 10)
- fzd2 (frizzled class receptor 2)
- fzd3a (frizzled class receptor 3a)
- fzd3b (frizzled class receptor 3b)
- fzd4 (frizzled class receptor 4)
- fzd5 (frizzled class receptor 5)
- fzd7a (frizzled class receptor 7a)
- fzd7b (frizzled class receptor 7b)
- fzd8a (frizzled class receptor 8a)
- fzd8b (frizzled class receptor 8b)
- fzd9a (frizzled class receptor 9a)
- fzd9b (frizzled class receptor 9b)
- LOC101884738 (secreted frizzled-related protein 5)
- LOC103908663
- plcd4a (phospholipase C, delta 4a)
- ryk (receptor like tyrosine kinase)
- sec14l8 (SEC14-like lipid binding 8)
- sfrp1a (secreted frizzled-related protein 1a)
- sfrp1b (secreted frizzled-related protein 1b)
- sfrp2 (secreted frizzled-related protein 2)
- sfrp5 (secreted frizzled-related protein 5)
- smo (smoothened, frizzled class receptor)
- szl (sizzled)
- vangl2 (VANGL planar cell polarity protein 2)
- wnt11 (wingless-type MMTV integration site family, member 11)
- wnt5b (wingless-type MMTV integration site family, member 5b)

Set: non-canonical Wnt signaling pathway (GO:0035567)
